Gene set: PMC9338292-41467 2022 32098 MOESM7 ESM.xlsx-AFF4 Down-Supplementary Data4 Genes Differentially Expressed With AFF1 Or AFF4 Knockdown
Species: Homo sapiens
Database: Enrichr library Rummagene signatures
Study: PMC9338292
Set type: gene sets mined from supplementary tables of open-access papers
Resource: https://rummagene.com/

Labelled down (802):
ABI3BP, ACSS2, ADAM9, ADAMTS1, ADAMTS6, ADAMTSL1, ADCK2, ADGRG6, AFF4, AHI1, AIF1L, ALDH1L2, ALG10, ALG10B, ALMS1, AMOTL2, ANKRD33B, ANP32E, ANPEP, APLN, APOL1, APOL2, ARHGAP11A, ARHGAP19, ARHGAP33,
ARHGAP44, ARHGAP45, ARHGEF39, ARL5B, ARPIN, ARRB1, ASF1B, ASIC1, ASPM, ASS1, ATAD2, ATAD5, ATF3, ATL3, AUNIP, AURKA, AURKB, AXL, AZIN1, B3GALNT1, B3GNT5, BARD1, BDH1, BIRC3, BIRC5,
BLM, BLMH, BPNT2, BRCA1, BRCA2, BRI3BP, BRIP1, BUB1, BUB1B, C1R, C1S, C5, CACNB1, CACNG4, CALB1, CAMK1, CAMK4, CAMKK1, CARNMT1, CASP8AP2, CBL, CBX2, CCBE1, CCDC15, CCDC152,
CCDC18, CCL20, CCN1, CCNA2, CCNB1, CCNB2, CCNE2, CCNF, CCP110, CCSAP, CD274, CD40, CDC20, CDC25A, CDC25C, CDC45, CDC6, CDC7, CDCA2, CDCA3, CDCA5, CDCA7, CDCA7L, CDCA8, CDK1,
CDK2, CDKL1, CDKN2C, CDKN3, CDT1, CENPA, CENPE, CENPF, CENPH, CENPI, CENPK, CENPL, CENPM, CENPN, CENPO, CENPQ, CENPU, CENPV, CENPW, CEP128, CEP152, CEP55, CEP57, CEP78, CEP97,
CFAP97, CGAS, CHAF1A, CHAF1B, CHEK1, CHPT1, CHRNA5, CHST5, CHST6, CHTF18, CHUK, CIDEA, CIP2A, CIT, CKAP2, CKAP2L, CKS1B, CKS2, CLDN11, CLDN23, CLIC3, CLMP, CLSPN, CNNM4, CNTLN,
CNTNAP1, COL12A1, COL8A1, COL9A2, CPA4, CPAP, CPT1A, CRABP2, CRACR2B, CREB3L2, CREBL2, CRIP2, CSGALNACT2, CTDSPL2, CTNNAL1, CX3CL1, CXCL1, CXCL16, CXCL2, CXCL3, CYP7B1, DBF4, DCK, DCLRE1A, DCLRE1B,
DDIAS, DDX11, DDX11L8, DDX12P, DDX60, DEK, DENND2A, DENND5A, DEPDC1, DEPDC1B, DERL3, DFFB, DGKE, DHCR24, DHTKD1, DIAPH3, DLGAP5, DLL1, DNA2, DNAJC3, DNAJC9, DNMT1, DOCK10, DONSON, DPYD,
DPYSL3, DSCC1, DSN1, DTL, DUSP1, DUSP5, DUSP9, DUT, E2F1, E2F2, E2F8, EBP, ECHDC3, ECM2, ECT2, EDN1, EDNRA, EFEMP1, EFS, EGR1, EIF5A2, ELK4, ELOVL5, EMB, EME1,
EMP2, ENPP1, EPCAM, EPN3, EPOP, EPOR, EPS8, ERCC6L, EREG, ERI1, ERO1B, ERRFI1, ESCO2, ESM1, ESPL1, EVPL, EXO1, EXPH5, EZH2, F3, FABP3, FADS2, FAM111A, FAM161A, FAM181B,
FAM91A1, FANCA, FANCB, FANCD2, FANCG, FANCI, FANCL, FAR1, FAR2, FASN, FBXL17, FBXO5, FBXW11, FCHO1, FEN1, FGFBP1, FGFR3, FGFR4, FIGNL1, FKBP14, FKBP5, FLVCR1, FOS, FOXM1, FRMPD4,
FSD1, FST, G2E3, G3BP1, GALNT12, GAS2L3, GCLM, GCNT1, GCOM1, GEN1, GGH, GINS1, GINS2, GINS3, GINS4, GJC1, GK5, GLB1L3, GMNN, GMPS, GNB4, GNPNAT1, GOLT1B, GPD1L, GPD2,
GPR63, GPRIN2, GREB1L, GRPEL2, GTF2H3, GTSE1, H1-10, H2AX, H2AZ1, HACD2, HAS2, HASPIN, HAUS2, HAUS4, HAUS8, HELLS, HERPUD1, HES1, HFE, HHIP, HINT3, HJURP, HMGB1, HMGB2, HMGCS1,
HMGN2, HMMR, HNRNPDL, HNRNPH3, HOOK1, HPSE, HROB, HS2ST1, HSP90B1, HSP90B2P, HSPA5, HYAL1, HYOU1, ICA1L, ICAM5, IDH2, IER3, IFITM2, IFITM3, IL12RB2, IL17RD, IL1R2, IL1RN, IL23A, IMPA2,
INCENP, INSIG1, IPMK, IQGAP3, ITGB2, ITPK1, ITPRIPL1, JADE1, JDP2, JPH1, KCNQ5, KCNS3, KHK, KIF11, KIF12, KIF14, KIF15, KIF18A, KIF18B, KIF20A, KIF20B, KIF22, KIF23, KIF24, KIF26A,
KIF2C, KIF4A, KIF4B, KLF6, KLHL15, KLHL8, KLK1, KNL1, KNTC1, KPNA3, KRT75, L2HGDH, LAMP3, LARP1B, LFNG, LIG1, LIN54, LIN9, LIPG, LMAN1, LMNB1, LMO7, LMX1B, LOXL2, LPIN1,
LRP8, LRRC34, LRRC58, LRRCC1, LRRN4, LYPD6, LZTS1, MACC1, MAD2L1, MAL2, MAP2K1, MAP3K14, MAP3K20, MAP3K21, MAP3K5, MASTL, MATN3, MBLAC2, MBNL3, MCM10, MCM2, MCM3, MCM4, MCM5, MCM6,
MCM7, MCM8, MCM9, MCMBP, MDFIC, MELK, MEOX1, MESD, MFAP3, MGLL, MIB1, MINDY2, MIS18A, MIS18BP1, MKI67, MMP25, MMRN2, MMS22L, MND1, MOCS2, MPHOSPH9, MRC2, MSH2, MSH6, MSN,
MT1X, MT2A, MTARC1, MTBP, MTFR2, MTHFD1, MTHFD2, MTX3, MX1, MX2, MYBL1, MYBL2, MYCBPAP, MYO19, MYZAP, MZT1, NAF1, NASP, NCAPD2, NCAPD3, NCAPG, NCAPG2, NCAPH, NCOA7, NDC1,
NDC80, NEBL, NEIL3, NEK2, NEK7, NEMP1, NFKBIZ, NHLRC2, NIPAL1, NMI, NOAZFP, NPNT, NPW, NR4A1, NR4A2, NRARP, NRAS, NRGN, NRK, NSD2, NUDT15, NUF2, NUSAP1, NXPH4, OAS3,
OGFRL1, OIP5, OPHN1, OPLAH, ORC1, ORC6, OTULINL, OVOL1, P3H3, PABIR2, PABPC4L, PAPSS2, PARP1, PARPBP, PASK, PAWR, PBK, PCGF5, PCK2, PCSK6, PCSK9, PDE1C, PDIA4, PDIA6, PEAK1,
PHGDH, PID1, PIF1, PIMREG, PKMYT1, PKN1, PKN3, PLEKHA4, PLEKHA6, PLK2, PLK4, PLXND1, PM20D2, PMS1, POC1A, POGLUT3, POLA1, POLA2, POLD1, POLD3, POLE, POLE2, POLQ, POLR2M, POLR3G,
PPAT, PPIP5K2, PRC1, PREX1, PRIM1, PRMT3, PRPS2, PRR11, PRRG4, PRUNE2, PSAT1, PSIP1, PSMC3IP, PSRC1, PTGS2, PTP4A1, PTPN11, PUS7, PYGO1, QSER1, RAB27B, RAB33B, RACGAP1, RAD1, RAD18,
RAD51, RAD51AP1, RAD54B, RAD54L, RAPH1, RAVER2, RBL1, RBM24, RBMX, RBPJ, RCC1, RECQL4, REEP3, REXO5, RFC2, RFC3, RFC4, RFC5, RFXAP, RGCC, RGS2, RHNO1, RHOV, RIF1, RIPPLY3,
RMI1, RMI2, RNASEH2A, RNF125, ROBO4, RPIA, RPL22L1, RPS6KL1, RRM1, RRM2, RTKN2, S1PR1, S1PR3, SACK1D, SANBR, SAPCD2, SASS6, SCAI, SCARA3, SCD, SCEL, SCNN1A, SCUBE2, SEC13, SEC23B,
SEC24D, SEMA3B, SEMA4A, SEMA5A, SEMA6B, SERPINB2, SERTAD4, SFMBT1, SFR1, SGK1, SGO1, SGO2, SHCBP1, SHMT1, SHROOM1, SIMC1, SIX4, SKA1, SKA3, SKIC2, SKP2, SLBP, SLC10A2, SLC10A7, SLC16A14,
SLC16A9, SLC1A4, SLC25A32, SLC25A33, SLC25A40, SLC29A1, SLC29A2, SLC2A14, SLC2A3, SLC35A3, SLC36A4, SLC39A14, SLC43A1, SLC44A2, SLC5A3, SLC6A11, SLC7A11, SLC7A2, SLC8A1, SLCO4A1, SLCO4C1, SLF1, SLFN11, SLFN13, SLIT2,
SMAD5, SMC1A, SMC2, SMC4, SMC5, SMCHD1, SMCO4, SNRPD1, SNX10, SOCS3, SOD2, SPAG5, SPAST, SPATA13, SPC24, SPC25, SPCS3, SPDL1, SPIN4, STAC, STARD4, STAT5A, STIL, STK17B, STK26,
STK32C, STRN, SUPT16H, SUV39H1, SV2A, SYN1, SYNE4, SYNM, SYT14, SYT7, TACC1, TACC3, TCF19, TCOF1, TEAD1, TEDC1, TEDC2, TENT4B, TESMIN, TFAP4, TFCP2L1, TFPI2, THOC6, THY1, TICRR,
TIFA, TIMELESS, TK1, TMED7, TMED7-TICAM2, TMEM171, TMEM200B, TMEM97, TMPO, TMPRSS4, TMTC3, TNFAIP3, TNFRSF18, TNFRSF8, TONSL, TOP2A, TOPBP1, TPD52, TPX2, TRAIP, TRIM36, TRIM44, TRIM47, TRIM59, TRIP13,
TROAP, TRPV4, TSC22D3, TTC21B, TTC39B, TTF2, TTK, TUB, TUBA1B, TWSG1, TXNDC16, TYMS, UAP1L1, UBA7, UBE2C, UBE2T, UBR7, UBXN2B, UGDH, UHRF1, USF3, USP1, USP12, USP13, USP37,
VGLL1, VKORC1L1, VMA21, VRK1, WDHD1, WDR62, WDR76, WIPF1, WIPF3, WNT5A, XRCC2, XRCC3, YARS1, YEATS4, YES1, ZBTB24, ZBTB41, ZDHHC20, ZDHHC6, ZGRF1, ZNF280B, ZNF367, ZNF750, ZWILCH, ZWINT,
ZYG11A, ZYG11B
